# ZNF45 (zinc finger protein 45)

Organism: Homo sapiens
Source: ChEA3 tissue library, pancreas
Content: genes co-expressed with the factor in samples of this tissue

Co-expressed genes (300):
ZNF180, OBI1, CSTF2T, GABPA, GTF2A1, ASB7, PARG, GTF2E1, RPS6KC1, ZNF845, ZNF227, RAP2A, ABRAXAS2, ZNF143, AP4E1, BTBD10, RC3H2, DDX20, ZNF184, TMX2P1, ZNF613, SPAST, KBTBD8, CRNKL1, ZFP1,
BBS10, TBCEL, MINDY3, ZSCAN32, NUP133, RP2, CRKL, ZNF17, TXNDC16, RP11-717K11.2, MFAP1, OSBPL8, TRIM23, EXOC2, TMTC3, RECQL, THAP12, ZNF304, MIOS, ZNF510, ZMYM4, SIKE1, DCUN1D1, DCAF17, WDR47,
POLR2M, ZKSCAN4, LARP4, WDCP, STX6, ZSCAN12, SMIM13, MBLAC2, POT1, TRIM37, NSFP1, BLOC1S5, MRPS31P4, SCYL2, ZNF146, MAK16, RAB8B, MFAP3, NEDD1, TOP2B, ZNF79, ZBTB6, TRUB1, ZNF852, POLR3B,
CARNMT1, ZNF449, POLR2B, SOCS4, USP32, SET, KLHL12, COP1, ZNF879, PI4K2B, DCAF6, TAF5L, ZNF625-ZNF20, ZNF260, ZFP62, RNGTT, HAUS6, TRAPPC8, CDC42, RP11-453E17.3, SMG8, TASOR, ZMAT2, RAPGEF6, XRCC5,
TTC33, METTL4, DNAJA2, PDCL, PPP1R8, CDV3, TMEM170B, XRN2, STAG1, ZFX, SETD3, ZSCAN20, NCOA4, NUP50, KAT14, PIK3CA, SMARCAD1, ANKRD13C, CCDC117, ADO, INTS2, PRPF4, CEP120, ELP3, DCLRE1A,
ZNF235, G3BP1, RABEP1, SMARCA5, THAP9, TDRKH, TRMT1L, RNF20, ZNF14, TTC27, ZNF81, GCC1, AGL, SPOPL, ALKBH8, TTC4, NRAS, PIKFYVE, TMLHE, CREB1, ZNF416, PLRG1, KCTD20, GTF2H1, SP3,
ZNF354C, MAPK1, TAF13, FBXO38, MEX3C, VWA8, MAP3K7, UHMK1, EIF4E2, TMEM81, PIGN, CAAP1, THRAP3, FAM169A, OR2C3, HSPA4, ARK2N, FPGT, SMU1, DDX6, ZFP90, PIK3R4, ZNF155, ZNF322, BZW1P2,
MAP2K4, PLAA, CDYL, MED23, NFYA, ZNF343, AAGAB, MTM1, ZNF627, HMG20A, XPO4, HMGN4, STARD7, RP11-113D6.10, CMTR2, RAG1, ATP7A, CSNK1G3, EXOC5, SAR1A, CLP1, LYSMD3, LYSMD1, OSBPL11, DDX50,
RBBP9, CAPRIN1, ANKRD40, RBM18, JADE3, NUP58, HSDL1, FGFR1OP2, BBS7, VIRMA, URI1, AL109923.1, SHQ1, WDR82, NFXL1, CAP1, ZNF615, IPO8, IPO11, AGPS, RBM12, AGGF1, GDI2, PTPN11, RPL4,
C21orf91, CCDC121, RPL7A, SRBD1, ZNF770, RPAP3, PRKD3, ABCB10, UBA3, FOXN2, PANK3, METAP2, NSUN3, ALG10, XRCC6, OXNAD1, RBAK, MTREX, ASXL2, MSL2, RP11-611O2.3, CUL1, ATF2, FAM20B, RAP1GDS1,
KDM4A, ATE1, CAND1, DCLRE1B, GIN1, HEATR6, RPRD1A, TIGD2, EIF4B, VPS4B, PPP4R1, SNX30, HNRNPK, HADHA, ZNF420, RAD23B, ZNF75D, FAM114A2, EFL1, NUDT21, FBXO28, MIS12, TRAPPC11, GLE1, CNOT6,
RBBP5, AC084219.2, RNF14, OXSR1, CUL5, TVP23C-CDRT4, WAPL, ZDHHC20, UBTD2, TNPO1, ZNF484, APAF1, ZNF148, RNF2, ZNF658B, EPS15, ACTR8, DHX9, CTR9, LRRC8D, ZNF740, ZSCAN23, DCAF1, RBM27, INTS7
